# regulation of muscle filament sliding

Organism: Rattus norvegicus
Source: Gene Ontology annotations
Aspect: biological process
Evidence codes: ISO sequence orthology

Any process that modulates the frequency, rate or extent of muscle filament sliding.

Genes annotated directly (1):
- Mylk2 (myosin light chain kinase 2): involved in, ISO

Further genes annotated to more specific terms (3):
Dbn1 Tnnc1 Tnnt2

Identifier: GO:0032971
Parent terms: is a regulation of muscle contraction; is a regulation of intracellular transport; is a regulation of actin filament-based movement
Regulates: regulates muscle filament sliding
Child terms with annotated genes: regulation of muscle filament sliding speed (2); negative regulation of muscle filament sliding (1)
